late endosome to vacuole transport via multivesicular body sorting pathway
Xenopus tropicalis, Gene Ontology annotations

The directed movement of substances from endosomes to vacuoles by a pathway in which molecules are sorted into multivesicular bodies, which then fuse with the vacuole.

Identifier: GO:0032511
Synonyms: endosome to vacuole transport via MVB sorting pathway
Parent terms: is a endosome transport via multivesicular body sorting pathway; is a late endosome to vacuole transport
Child terms with annotated genes: protein transport to vacuole involved in ubiquitin-dependent protein catabolic process via the multivesicular body sorting pathway (6)
Aspect: biological process
Evidence codes: IBA biological aspect of ancestor; IEA electronic annotation

Genes annotated directly (1):
- vta1 (vesicle (multivesicular body) trafficking 1): acts upstream of or within, IEA | involved in, IBA

Genes annotated directly: involved in, IBA (7):
chmp5 chmp6 tmem50b leprot chmp4c tmem50a chmp4b

Further genes annotated to more specific terms (6):
- ptpn23 (protein tyrosine phosphatase, non-receptor type 23)
- stam (signal transducing adaptor molecule)
- vps28 (vacuolar protein sorting 28 homolog)
- vps25 (vacuolar protein sorting 25 homolog)
- vps36 (vacuolar protein sorting 36 homolog)
- snf8 (SNF8, ESCRT-II complex subunit)
